Organism: Mus musculus
Source: Alliance of Genome Resources disease annotations
Evidence codes: IEA electronic annotation

Associated genes (5):
- Cx3cl1 (C-X3-C motif chemokine ligand 1): marker via orthology, IEA based on Cx3cl1 (Rno)
- Prnp: implicated via orthology, IEA based on PRNP (Hsa)
- Sod1 (superoxide dismutase 1, soluble): implicated via orthology, IEA based on SOD1 (Hsa)
- Cx3cr1 (C-X3-C motif chemokine receptor 1): marker via orthology, IEA based on Cx3cr1 (Rno)
- Usp14 (ubiquitin specific peptidase 14): implicated via orthology, IEA based on UBP6 (Sce)

Further genes annotated to more specific terms (24):
- Eif2ak2 (eukaryotic translation initiation factor 2-alpha kinase 2)
- Galc (galactosylceramidase)
- Gucy1b1 (guanylate cyclase 1, soluble, beta 1)
- H2-Ab1 (histocompatibility 2, class II antigen A, beta 1)
- Mapt (microtubule-associated protein tau)
- Mir146 (microRNA 146)
- Nefh (neurofilament, heavy polypeptide)
- Nefl (neurofilament, light polypeptide)
- Ptgs1 (prostaglandin-endoperoxide synthase 1)
- Ptgs2 (prostaglandin-endoperoxide synthase 2)
- S100b (S100 protein, beta polypeptide, neural)
- Serpina3a (serine (or cysteine) peptidase inhibitor, clade A, member 3A)
- Serpina3b (serine (or cysteine) peptidase inhibitor, clade A, member 3B)
- Serpina3c (serine (or cysteine) peptidase inhibitor, clade A, member 3C)
- Serpina3f (serine (or cysteine) peptidase inhibitor, clade A, member 3F)
- Serpina3g (serine (or cysteine) peptidase inhibitor, clade A, member 3G)
- Serpina3i (serine (or cysteine) peptidase inhibitor, clade A, member 3I)
- Serpina3j (serine (or cysteine) peptidase inhibitor, clade A (alpha-1 antiproteinase, antitrypsin), member 3J)
- Serpina3k (serine (or cysteine) peptidase inhibitor, clade A, member 3K)
- Serpina3m (serine (or cysteine) peptidase inhibitor, clade A, member 3M)
- Serpina3n (serine (or cysteine) peptidase inhibitor, clade A, member 3N)
- Snca (synuclein, alpha)
- Stx1a (syntaxin 1A (brain))
- Ywhag (tyrosine 3-monooxygenase/tryptophan 5-monooxygenase activation protein, gamma polypeptide)

Disease: prion disease
A brain disease that is characterized by brain damage resulting from the abnormal folding, clumping and accumulation of cellular proteins in the brain induced by prion proteins.
Identifier: DOID:649
Synonyms: Prion-Associated Disorders; prion disease pathway; prion diseases; Prion Induced Disorder; Prion-Induced Disorders; Prion Protein Disease
Parent terms: is a neurodegenerative disease; is a Central Nervous System Infections; is a brain disease
Child terms with annotated genes: fatal familial insomnia (3); Huntington's disease-like 1 (1); Creutzfeldt-Jakob disease (24); Gerstmann-Straussler-Scheinker syndrome (1); scrapie (1); kuru (1)
